Organism: Homo sapiens
Source: Probes & Drugs

Targets (11):
- HDAC1 (histone deacetylase 1): biochemical pActivity 5.82; cellular pActivity 5.82
- HDAC10 (histone deacetylase 10): biochemical pActivity 5.82; cellular pActivity 5.82
- HDAC11 (histone deacetylase 11): biochemical pActivity 5.82; cellular pActivity 5.82
- HDAC2 (histone deacetylase 2): biochemical pActivity 5.82; cellular pActivity 5.82
- HDAC3 (histone deacetylase 3): biochemical pActivity 5.82; cellular pActivity 5.82
- HDAC4 (histone deacetylase 4): biochemical pActivity 5.82; cellular pActivity 5.82
- HDAC5 (histone deacetylase 5): biochemical pActivity 5.82; cellular pActivity 5.82
- HDAC6 (histone deacetylase 6): biochemical pActivity 5.82; cellular pActivity 5.82
- HDAC7 (histone deacetylase 7): biochemical pActivity 5.82; cellular pActivity 5.82
- HDAC8 (histone deacetylase 8): biochemical pActivity 5.82; cellular pActivity 5.82
- HDAC9 (histone deacetylase 9): biochemical pActivity 5.82; cellular pActivity 5.82

Compound: PD183313
